microRNA set: AADN04003570.1
Species: Gallus gallus
Database: miEAA, miRBase Chromosomes precursor

microRNAs (1):
- gga-mir-7478
